ABCB4 (Homo sapiens): relations recorded in curated interaction databases

ABCB4 interacts with DDX39A (BioGRID) [PMID 32393512]; HAX1 (HPRD) [PMID 15159385]; PIGY (IntAct/BioGRID) [PMID 21988832]; TESK1 (IntAct/BioGRID) [PMID 21988832].